Organism: Homo sapiens
Source: Enrichr library Jensen COMPARTMENTS
Set type: proteins located in a subcellular compartment
Resource: http://compartments.jensenlab.org/

Genes (88):
SRGN, TBCD, GMPS, STK26, MITF, SLMAP, STRN3, LAT, CTTNBP2, SIAH1, TBL1Y, SHC2, LORICRIN, GEMIN6, MTX2, FAR2, OPRM1, IER3IP1, TLR6, PTPRE, CYP17A1, MTO1, RAD51, HABP2, FGFR1OP2,
CEP70, MTRR, DSCAM, SPI1, SARNP, COLQ, SNRPB, STRN4, GEMIN7, STRIP2, SCGB1D4, PPP6C, PTPA, ASIC1, STUB1, CPSF4, SKP1, MAP4K2, TLR5, SIKE1, CCAR2, PPP2CA, F2, CAB39, PTS,
MUL1, TIA1, SIM2, S100A6, COG6, PMEL, SIPA1, KLK8, LCP2, GOLGA2, NT5M, MOB1B, CAPN1, CACYBP, DYNLL1, CRX, TLR1, DEFB4A, STRIP1, STK25, STK24, FGR, CCL28, MOB1A, ETV3,
SP2, PDCD10, MINK1, MOB4, TBL1X, CPQ, STK3, IDS, PRDM10, PPARGC1B, SLC5A7, SLC25A3, STRN

Set: FAR/SIN/STRIPAK complex
